Organism: Mus musculus
Source: Alliance of Genome Resources disease annotations
Further genes annotated only to more specific terms: 6367
Evidence codes: IEA electronic annotation

Associated genes (86):
- Il18 (interleukin 18): implicated via orthology, IEA based on Il18 (Rno)
- Tlr2 (toll-like receptor 2): implicated via orthology, IEA based on Tlr2 (Rno)
- Clcn7 (chloride channel, voltage-sensitive 7): marker via orthology, IEA based on Clcn7 (Rno)
- Il2 (interleukin 2): marker via orthology, IEA based on Il2 (Rno)
- Stk26 (serine/threonine kinase 26): implicated via orthology, IEA based on SPS1 (Sce)
- Aif1 (allograft inflammatory factor 1): marker via orthology, IEA based on Aif1 (Rno)
- Cck (cholecystokinin): implicated via orthology, IEA based on Cck (Rno)
- Tnfrsf1a (tumor necrosis factor receptor superfamily, member 1a): marker via orthology, IEA based on Tnfrsf1a (Rno)
- Oxt (oxytocin): implicated via orthology, IEA based on Oxt (Rno)
- Grin2b (glutamate receptor, ionotropic, NMDA2B (epsilon 2)): marker via orthology, IEA based on Grin2b (Rno)
- Nefh (neurofilament, heavy polypeptide): marker via orthology, IEA based on Nefh (Rno)
- Bdnf (brain derived neurotrophic factor): marker via orthology, IEA based on Bdnf (Rno)
- Cnr2 (cannabinoid receptor 2): implicated via orthology, IEA based on Cnr2 (Rno)
- Wbp4 (WW domain binding protein 4): implicated via orthology, IEA based on WBP4 (Hsa)
- Tacr1 (tachykinin receptor 1): implicated via orthology, IEA based on Tacr1 (Rno)
- Casp1 (caspase 1): implicated via orthology, IEA based on Casp1 (Rno)
- Bdkrb1 (bradykinin receptor, beta 1): implicated via orthology, IEA based on Bdkrb1 (Rno)
- Pafah1b1 (platelet-activating factor acetylhydrolase, isoform 1b, subunit 1): implicated via orthology, IEA based on PAFAH1B1 (Hsa)
- Cacnb3 (calcium channel, voltage-dependent, beta 3 subunit): marker via orthology, IEA based on Cacnb3 (Rno)
- Tac1 (tachykinin 1): implicated via orthology, IEA based on Tac1 (Rno)
- Ccl2 (C-C motif chemokine ligand 2): implicated via orthology, IEA based on Ccl2 (Rno)
- Skor2 (SKI family transcriptional corepressor 2): implicated via orthology, IEA based on fuss (Dme)
- Gla (galactosidase, alpha): implicated via orthology, IEA based on Gla (Rno)
- Mre11a (MRE11A homolog A, double strand break repair nuclease): implicated via orthology, IEA based on MRE11 (Hsa)
- Ngfr (nerve growth factor receptor (TNFR superfamily, member 16)): implicated via orthology, IEA based on Ngfr (Rno)
- Chaserr (CHD2 adjacent suppressive regulatory RNA): implicated via orthology, IEA based on CHASERR (Hsa)
- Trpv1 (transient receptor potential cation channel, subfamily V, member 1): implicated via orthology, IEA based on Trpv1 (Rno)
- Cacnb2 (calcium channel, voltage-dependent, beta 2 subunit): marker via orthology, IEA based on Cacnb2 (Rno)
- Zeb2 (zinc finger E-box binding homeobox 2): implicated via orthology, IEA based on Zeb2 (Rno)
- Oprm1 (opioid receptor, mu 1): implicated via orthology, IEA based on Oprm1 (Rno)
- Pygm (muscle glycogen phosphorylase): marker via orthology, IEA based on Pygm (Rno)
- Spp1 (secreted phosphoprotein 1): implicated via orthology, IEA based on Spp1 (Rno)
- Ppp1r12a (protein phosphatase 1, regulatory subunit 12A): implicated via orthology, IEA based on PPP1R12A (Hsa)
- Postn (periostin, osteoblast specific factor): marker via orthology, IEA based on Postn (Rno)
- Prps1 (phosphoribosyl pyrophosphate synthetase 1): implicated via orthology, IEA based on PRPS1 (Hsa)
- Ngf (nerve growth factor): implicated via orthology, IEA based on NGF (Hsa), Ngf (Rno)
- Alox5 (arachidonate 5-lipoxygenase): implicated via orthology, IEA based on Alox5 (Rno)
- Skor1 (SKI family transcriptional corepressor 1): implicated via orthology, IEA based on fuss (Dme)
- Atp1a3 (ATPase, Na+/K+ transporting, alpha 3 polypeptide): implicated via orthology, IEA based on Atpα (Dme)
- Nos3 (nitric oxide synthase 3, endothelial cell): implicated via orthology, IEA based on Nos3 (Rno)
- Ccr2 (C-C motif chemokine receptor 2): implicated via orthology, IEA based on Ccr2 (Rno)
- Atp1a4 (ATPase, Na+/K+ transporting, alpha 4 polypeptide): implicated via orthology, IEA based on Atpα (Dme)
- Kdm5c (lysine demethylase 5C): implicated via orthology, IEA based on KDM5C (Hsa)
- Ccm2 (cerebral cavernous malformation 2): implicated via orthology, IEA based on CCM2 (Hsa)
- Ptgs2 (prostaglandin-endoperoxide synthase 2): implicated via orthology, IEA based on Ptgs2 (Rno); IEA based on PTGS2 (Hsa)
- Tjp1 (tight junction protein 1): marker via orthology, IEA based on Tjp1 (Rno)
- Kif1b (kinesin family member 1B): implicated via orthology, IEA based on unc-104 (Dme)
- Gbe1 (1,4-alpha-glucan branching enzyme 1): implicated via orthology, IEA based on GBE1 (Hsa)
- Htr2c (5-hydroxytryptamine (serotonin) receptor 2C): implicated via orthology, IEA based on Htr2c (Rno)
- Cxcl12 (C-X-C motif chemokine ligand 12): implicated via orthology, IEA based on Cxcl12 (Rno)
- Reln (reelin): implicated via orthology, IEA based on RELN (Hsa)
- Cx3cr1 (C-X3-C motif chemokine receptor 1): implicated via orthology, IEA based on Cx3cr1 (Rno)
- Pparg (peroxisome proliferator activated receptor gamma): implicated via orthology, IEA based on Pparg (Rno)
- Atp12a (ATPase, H+/K+ transporting, nongastric, alpha polypeptide): implicated via orthology, IEA based on Atpα (Dme)
- Slc4a10 (solute carrier family 4, sodium bicarbonate cotransporter-like, member 10): implicated via orthology, IEA based on SLC4A10 (Hsa)
- Tacr3 (tachykinin receptor 3): implicated via orthology, IEA based on Tacr3 (Rno)
- Atp4a (ATPase, H+/K+ exchanging, gastric, alpha polypeptide): implicated via orthology, IEA based on Atpα (Dme)
- Htr1b (5-hydroxytryptamine (serotonin) receptor 1B): implicated via orthology, IEA based on Htr1b (Rno)
- Col4a1 (collagen, type IV, alpha 1): implicated via orthology, IEA based on COL4A1 (Hsa)
- Tacr2 (tachykinin receptor 2): implicated via orthology, IEA based on Tacr2 (Rno)
- Ccl5 (C-C motif chemokine ligand 5): implicated via orthology, IEA based on Ccl5 (Rno)
- Ace (angiotensin I converting enzyme): implicated via orthology, IEA based on Ace (Rno)
- Atg7 (autophagy related 7): implicated via orthology, IEA based on ATG7 (Sce)
- Dync1h1 (dynein cytoplasmic 1 heavy chain 1): implicated via orthology, IEA based on Dhc64C (Dme)
- Tlr4 (toll-like receptor 4): implicated via orthology, IEA based on Tlr4 (Rno)
- Trpa1 (transient receptor potential cation channel, subfamily A, member 1): implicated via orthology, IEA based on Trpa1 (Rno)
- Kif1a (kinesin family member 1A): implicated via orthology, IEA based on unc-104 (Dme)
- Ptprz1 (protein tyrosine phosphatase receptor type Z, polypeptide 1): marker via orthology, IEA based on Ptprz1 (Rno)
- Ptgs1 (prostaglandin-endoperoxide synthase 1): implicated via orthology, IEA based on Ptgs1 (Rno)
- Aldh18a1 (aldehyde dehydrogenase 18 family, member A1): implicated via orthology, IEA based on ALDH18A1 (Hsa)
- Cckbr (cholecystokinin B receptor): implicated via orthology, IEA based on Cckbr (Rno)
- Atp1a1 (ATPase, Na+/K+ transporting, alpha 1 polypeptide): implicated via orthology, IEA based on Atpα (Dme)
- Il1a (interleukin 1 alpha): marker via orthology, IEA based on IL1A (Hsa)
- Stat1 (signal transducer and activator of transcription 1): implicated via orthology, IEA based on Stat1 (Rno)
- Kif1c (kinesin family member 1C): implicated via orthology, IEA based on unc-104 (Dme)
- Rxra (retinoid X receptor alpha): marker via orthology, IEA based on Rxra (Rno)
- Il6st (interleukin 6 signal transducer): implicated via orthology, IEA based on IL6ST (Hsa)
- Ppp1r9a (protein phosphatase 1, regulatory subunit 9A): implicated via orthology, IEA based on Ppp1r9a (Rno)
- Pomc (pro-opiomelanocortin-alpha): implicated via orthology, IEA based on Pomc (Rno)
- Prps1l3 (phosphoribosyl pyrophosphate synthetase 1-like 3): implicated via orthology, IEA based on PRPS1 (Hsa)
- Atp1a2 (ATPase, Na+/K+ transporting, alpha 2 polypeptide): implicated via orthology, IEA based on Atpα (Dme)
- Nras (Nras proto-oncogene, GTPase): implicated via orthology, IEA based on NRAS (Hsa)
- Oprd1 (opioid receptor, delta 1): implicated via orthology, IEA based on Oprd1 (Rno)
- Prkg1 (protein kinase, cGMP-dependent, type I): marker via orthology, IEA based on Prkg1 (Rno)
- Comt (catechol-O-methyltransferase): implicated via orthology, IEA based on Comt (Rno); IEA based on COMT (Hsa)
- Cnr1 (cannabinoid receptor 1): implicated via orthology, IEA based on Cnr1 (Rno)

Disease: nervous system disease
A disease of anatomical entity that is located in the central nervous system or located in the peripheral nervous system.
Identifier: DOID:863
Synonyms: nervous system diseases; nervous system disorder; nervous system disorders; neurological disorder; neurological disorders; neurologic disorder
Parent terms: is a disease of anatomical entity
Child terms with annotated genes: sensory system disease (3045); alpha-methylacyl-CoA racemase deficiency (1); Norrie disease (2); intestinal pseudo-obstruction (14); neurodegenerative disease (2087); congenital nervous system abnormality (291); central nervous system disease (4911); toxic encephalopathy (104); autoimmune disease of the nervous system (226); peripheral nervous system disease (1599); herpes zoster (5); Neurocutaneous Syndromes (55); Neurologic Manifestations (4189); Chronobiology Disorders (10); Nervous System Trauma (55); Nervous System Malformations (453); Nervous System Neoplasms (547)
